Organism: Saccharomyces cerevisiae S288C
Source: Alliance of Genome Resources disease annotations
Evidence codes: IEA electronic annotation

Associated genes (1):
- SEC27 (coatomer subunit beta'): implicated via orthology, IEA based on COPB2 (Hsa)

Disease: primary autosomal recessive microcephaly 19
A primary autosomal recessive microcephaly that has material basis in homozygous or compound heterozygous mutation in the COPB2 gene on chromosome 3q23.
Identifier: DOID:0070281
Synonyms: MCPH19
Parent terms: is a autosomal recessive primary microcephaly
